SPRY2 (Homo sapiens): relations recorded in MSigDB transcription factor motif sets

SPRY2 has its expression controlled by CREB1; ESR1; ETS1; FOXN1; GABPA; GABPB2; GTF3A; LEF1; MIF; MSX1; NR1H3; PAX2; PAX4; PCBP1; PITX2; TCF3; TEF; ZEB1.